GO term: L-histidine transmembrane transporter activity
Species: Nakaseomyces glabratus CBS 138
Database: Gene Ontology annotations
Description: Enables the transfer of L-histidine from one side of a membrane to the other. L-histidine is 2-amino-3-(1H-imidazol-4-yl)propanoic acid.
Identifier: GO:0005290
Parent terms: is a aromatic amino acid transmembrane transporter activity; is a basic amino acid transmembrane transporter activity; is a L-amino acid transmembrane transporter activity; is a azole transmembrane transporter activity
Aspect: molecular function
Evidence codes: IEA electronic annotation

Genes annotated directly (2):
- CAGL0E06468g: enables, IEA
- CAGL0G03619g: enables, IEA
